hemopoiesis
Canis lupus familiaris, Gene Ontology annotations

The process whose specific outcome is the progression of the myeloid and lymphoid derived organ/tissue systems of the blood and other parts of the body over time, from formation to the mature structure. The site of hemopoiesis is variable during development, but occurs primarily in bone marrow or kidney in many adult vertebrates.

Identifier: GO:0030097
Synonyms: blood cell biosynthesis; blood cell formation; haemopoiesis; hematopoiesis
Parent terms: is a cell development
Child terms with annotated genes: hematopoietic progenitor cell differentiation (23); leukocyte differentiation (155); myeloid cell differentiation (116); embryonic hemopoiesis (8); post-embryonic hemopoiesis (2); definitive hemopoiesis (2); myeloid cell development (29); hematopoietic stem cell proliferation (6)
Aspect: biological process
Evidence codes: IBA biological aspect of ancestor; IEA electronic annotation; ISS sequence or structural similarity

Genes annotated directly (4):
- SH2B3 (SH2B adaptor protein 3): involved in, IBA
- IL7R (interleukin 7 receptor): involved in, IBA; IEA
- MEIS1 (Meis homeobox 1): involved in, IBA
- RUNX1 (RUNX family transcription factor 1): involved in, IBA; IEA

Genes annotated directly: involved in, IEA (20):
FOXN1, TEK, OGT, RUNX2, KAT8, RUNX3, TGFB2, CDK13, FLT3, CD34, PGM3, CSF1R, NOTCH2, PBXIP1, ZBTB16, BMI1, RTKN2, KIT, PTPRJ, CIAPIN1

Shown not to apply (1):
- PDGFB (platelet derived growth factor subunit B): involved in, ISS

Further genes annotated to more specific terms (224):
SLAMF1, HBB, MPIG6B, LY6D, RHOH, TUBB1, CD4, CEBPE, IFNG, VPS54, SMC2, MEN1, WNT5A, PDP2, ARMC6, ATF2, YY1, SCART1, ETV6, CAMK4, JAK2, TMEM98, PIP4K2A, MIXL1, NCOA6,
EFNA2, GPR183, LFNG, FLT3LG, KCNQ1, ZBTB46, A0A8I3PRT5, KMT2A, PRRC2C, HCLS1, CSF3, LCK, IKZF3, CCN4, DLL4, HBM, INHBA, ANXA1, A0A8I3P9J1, TGFBR2, IL15, LBR, ALAS2, CD28, IL33,
LEF1, CSF2, EPAS1, VEGFA, SEMA4A, SLC25A40, IL12B, KMT2E, SH3PXD2A, DOCK10, CASP3, BMP4, GPS2, CCR7, IL21, ICOS, MPL, EPO, PTK2B, IRF2BP2, VPS33B, ATP11C, HMGB1, PTPRC, CD3E,
RACGAP1, ARIH2, PRR7, BLOC1S2, ALAS1, MYH9, LRRC8A, FARP2, HOXB4, AHSP, STAT5A, FOXP3, LMO2, WNT2B, FADD, GLO1, KAT7, SBNO2, FCER1G, TNFRSF11A, GATA3, IKZF1, CD3D, DMTN, ENTPD7,
DHRS2, BATF3, FST, SLC39A7, RSAD2, LOC485255, SFRP2, THPO, QKI, RCOR1, RELB, TYROBP, CD8A, CTSV, PBX1, RAG1, TGFB1, JAGN1, MED1, CHD7, CD3G, G6PD, MLF1, CEBPG, DCSTAMP,
KLF1, SOX4, A0A8I3Q4C9, RAG2, F2RL1, MFHAS1, JAG2, OCSTAMP, ASCL2, IL31RA, THEMIS, TPO, TOX, A0A8I3P6P0, OSCAR, C17orf99, ZFPM1, KDM1A, PLCG2, STAT4, TNFSF8, GATA2, FNIP1, ST3GAL1, GLI3,
GP9, LOC100855634, MIMS2, EOMES, NRROS, ATP6AP1, CDK5RAP3, ATM, BATF, ADGRG3, ITGB1, SLC25A38, DOCK11, ZAP70, USP44, CD79B, UBA5, ZFP36L1, TRAF3IP2, ITK, CDIN1, IL6, TSPO2, LEP, BLVRB,
MTOR, ZBTB7A, TNFRSF13B, NEMP1, CDKN2B, ITGA9, GATA1, PLD4, PIR, TCTA, ABCB10, SLC1A5, P2RX5, TOP2B, AIRE, TPD52, TET2, FSTL3, HBA, ZBTB7B, SPI1, NR3C1, FLVCR1, HSPA9, NFKBIZ,
LMBR1L, SFRP1, OSTM1, LOC609402, CLEC1B, NBEAL2, SRP54, ARID3C, EPHA2, WDR1, GAS6, SMIM1, CD79A, TBX21, LEPR, UCP2, KITLG, CLPB, TMEM190, ATF4, LY9, KAT6A, CSF1, AXL
